microRNA set: FNTB
Species: Homo sapiens
Database: miEAA, NPInter mature

microRNAs (24):
hsa-miR-186-3p, hsa-miR-197-3p, hsa-miR-765, hsa-miR-29b-2-5p, hsa-miR-4252, hsa-miR-654-3p, hsa-miR-3162-5p, hsa-miR-384, hsa-miR-4273, hsa-miR-4316, hsa-miR-3158-3p, hsa-miR-183-3p, hsa-miR-515-3p, hsa-miR-552-3p, hsa-miR-224-3p, hsa-miR-128-3p, hsa-miR-188-3p, hsa-miR-1912-3p, hsa-miR-541-3p, hsa-miR-708-3p, hsa-miR-892a, hsa-miR-1827, hsa-miR-519e-3p, hsa-miR-940
